# mitochondrial transmembrane transport

Organism: Danio rerio
Source: Gene Ontology annotations
Aspect: biological process
Evidence codes: IBA biological aspect of ancestor; IEA electronic annotation

The process in which a solute is transported from one side of a membrane to the other into, out of or within a mitochondrion.

Genes annotated directly (2):
- slc25a39 (solute carrier family 25 member 39): involved in, IEA
- slc25a40 (solute carrier family 25 member 40): involved in, IEA

Genes annotated directly: involved in, IBA (4):
- ucp2 (uncoupling protein 2)
- sfxn5b (sideroflexin 5b)
- sfxn4 (sideroflexin 4)
- sfxn5a (sideroflexin 5a)

Further genes annotated to more specific terms (17):
dnajc15, dnajc19, grpel2, mpc1, mpc2a, pam16, romo1, slc25a15b, slc25a29, slc25a38a, slc25a38b, timm17b, timm21, timm23a, timm50, tomm20b, tomm40

Identifier: GO:1990542
Parent terms: is a mitochondrial transport; is a transmembrane transport
Child terms with annotated genes: import into the mitochondrion (15); mitochondrial L-ornithine transmembrane transport (2)
